GO term: negative regulation of DNA biosynthetic process
Species: Macaca mulatta
Database: Gene Ontology annotations
Description: Any process that stops, prevents or reduces the frequency, rate or extent of DNA biosynthetic process.
Identifier: GO:2000279
Synonyms: negative regulation of DNA anabolism; negative regulation of DNA biosynthesis; negative regulation of DNA formation; negative regulation of DNA synthesis
Parent terms: is a negative regulation of macromolecule biosynthetic process; is a negative regulation of DNA metabolic process; is a regulation of DNA biosynthetic process
Regulates: negatively regulates DNA biosynthetic process
Child terms with annotated genes: negative regulation of telomere maintenance via telomerase (17)
Aspect: biological process
Evidence codes: IEA electronic annotation

Genes annotated directly: involved in, IEA (4):
- ANKRD1 (ankyrin repeat domain 1)
- CDKN1A (cyclin dependent kinase inhibitor 1A)
- DACH1 (dachshund family transcription factor 1)
- NIBAN2 (niban apoptosis regulator 2)

Further genes annotated to more specific terms (17):
- ACD (ACD shelterin complex subunit and telomerase recruitment factor)
- CDK3 (cyclin dependent kinase 3)
- CTC1 (CST telomere replication complex component 1)
- DCP2 (decapping mRNA 2)
- EXOSC10 (exosome component 10)
- GNL3L (G protein nucleolar 3 like)
- HNRNPA1 (heterogeneous nuclear ribonucleoprotein A1)
- HNRNPU (heterogeneous nuclear ribonucleoprotein U)
- NAT10 (N-acetyltransferase 10)
- PIF1 (PIF1 5'-to-3' DNA helicase)
- POT1 (protection of telomeres 1)
- SOX7 (SRY-box transcription factor 7)
- STN1 (STN1 subunit of CST complex)
- TERF1 (telomeric repeat binding factor 1)
- TERF2 (telomeric repeat binding factor 2)
- TINF2 (TERF1 interacting nuclear factor 2)
- TP53 (tumor protein p53)
